Relations of Homo sapiens ENTREP1 in MSigDB transcription factor motif sets, through Pathway Commons

ENTREP1 has its expression controlled by NR3C1; PGR.